Organism: Homo sapiens
Source: ChEA3 tissue library, osteoblast
Content: genes co-expressed with the factor in samples of this tissue

Co-expressed genes (300):
ZYG11B, ARHGEF12, TDRD3, XRN1, ZBTB37, SETX, NHLRC2, MKLN1, NCOA2, USP34, BMPR1A, RALGAPA1, TRAPPC8, TBC1D5, KMT2C, PHC3, HECTD1, BRD10, DMXL1, CPLANE1, MED13, VPS13B, JMY, SHPRH, PPM1A,
SMAD4, RB1CC1, SBF2, INO80D, ATG2B, MYO9A, ACAP2, FER, ZNF33A, ARHGAP12, SPG11, ULK2, BLTP1, ZNF148, FRS2, MAP3K2, SNX13, USP24, ZFYVE9, PLEKHM3, TAOK1, ANKRD18EP, ASH1L, ZBTB41, TNKS,
ZNF638, PIKFYVE, VPS13D, ZXDB, ZNF652, NF1, N4BP2, ZNF800, CFAP97, PTPRG, ZNF441, ZC3H11A, PAN3, SMG1, EPS15, ZNF708, FAT4, KIF27, ZNF573, ZNF624, SERAC1, SP3, DENND4C, DDHD1, UBE4A,
ZNF621, FBXL4, RBMS3, ARIH1, PCM1, ZBTB44, HIPK3, DOP1A, ERCC6L2, ADGB, MIER1, ARHGAP32, PDS5A, SPIN1, PALS2, SNRK, ZNF615, BNIP2, USP9X, RAP2A, ZNF529, ZBTB10, WDFY3, UBR5, FBXO25,
FGF14, NOTCH2, ZFYVE16, RAB33B, MON2, ATMIN, ANKRD12, TEX35, BRAF, EBF1, KCTD3, STAG1, KRIT1, ZNF570, ZNF354C, TASOR, SLK, MPDZ, LNPEP, HYCC2, AHR, ARHGAP5, FBXL3, NR1D2, RBM12B,
ZNF780B, SPPL2A, PYGO1, TRPM7, MIB1, APPL1, UBR2, TRAPPC11, WASHC4, RIMKLBP2, USF3, ANGEL2, ANKIB1, ATM, TMEM106B, RP11-113D6.10, TRIM33, THUMPD1, RAPGEF2, TTBK2, DENND2C, CENPC, RESF1, ATAD2B, SOS2,
UBN2, BRWD1, ESYT2, RP11-484L7.2, CDC42BPA, PDE5A, ZNF436, KCNIP4, TMX4, SLC30A7, KIDINS220, DST, SESTD1, TULP4, ATF2, HOOK3, DNAJC13, STRN, EPC2, GABPA, GALNT1, DDX6, TENT2, ZNF236, NFX1,
MBD5, ZZZ3, ETAA1, PRDM5, TOGARAM1, KIAA1143, SLC66A3, CASD1, AHNAK, ZNF91, ZBTB1, ZNF264, SGMS1, TPP2, PEX1, DSTYK, MYO1E, LRRC37A16P, GAB1, ZNF623, TECRL, JMJD1C, ZMYM4, BAZ2B, PHF20L1,
BICC1, EFCAB6, FMO5, WDR35, ATL3, CAMSAP2, CHIC1, AGGF1, TOR1AIP1, LRBA, ELF2, ANKRD36, BPTF, TRIM13, CEP350, FAM135A, BCLAF3, WDR7, DCUN1D1, PTPN4, MAN1A2, PEAK1, CYP1B1, ARID2, ARHGAP21,
ALPK2, TUT4, SETBP1, GPC6, GOLM2, CAPN7, PRKAR1A, SCAF8, FBXO3, ZNF252P, SLC30A4, ZFX, SLFN5, TTC34, ZNF280D, HCFC2, TCP11L2, KCTD18, HECA, CARF, PDZD8, ZNF81, RUFY2, MAF, TBC1D12,
VPS50, RAB11FIP1P1, DPY19L1P1, CDH11, ZBTB20, LATS1, CMTR2, ZRANB1, HERC1, EPC1, ZNF808, ZBED6, SECISBP2, SPAST, SIKE1, ZSCAN23, DCAF17, VPS54, CEP85L, PTAR1, KMT2E, RAB11FIP2, FCHO2, SCAF11, GSK3B,
TTN, RO60, PHKB, FBXL17, STXBP5, CYP46A1, CSDE1, MIA3, EEA1, VPS13C, MORC3, ZNF12, UTRN, ARL5A, STAM2, PDP1, USP45, ANKRD50, ZNF548, DENND1B, ARB2A, ZNF417, RAB30, BEND6, SMIM14

Transcription factor: ELK4 (ETS transcription factor ELK4)
